Rectal Neoplasms
Homo sapiens, DisGeNET, all sources

UMLS: C0034885
Class: Neoplastic Process

Score 0.3 or more (7):
- EGFR (epidermal growth factor receptor)
- APC (APC regulator of Wnt signaling pathway)
- TYMS (thymidylate synthetase)
- CDKN1B (cyclin dependent kinase inhibitor 1B)
- MCC (MCC regulator of Wnt signaling pathway)
- MUC2 (mucin 2, oligomeric mucus/gel-forming)
- NRAS (NRAS proto-oncogene, GTPase)

Score 0.1 to 0.3 (25):
KRAS, MSH6, MLH1, PIK3CA, PMS2, BMPR1A, KIT, EPCAM, MSH2, NTHL1, PDGFRA, PMS1, RPS20, SDHA, SDHB, SDHC, STK11, TGFBR2, TP53, FAN1, MLH3, SEMA4A, IQCM, LINC01847, LINC01942

Score below 0.1, mostly text-mined (61):
- BRAF (B-Raf proto-oncogene, serine/threonine kinase)
- HRAS (HRas proto-oncogene, GTPase)
- MTHFR (methylenetetrahydrofolate reductase)
- BCL2 (BCL2 apoptosis regulator)
- ERCC1 (ERCC excision repair 1, endonuclease non-catalytic subunit)
- REG1A (regenerating family member 1 alpha)
- CXCL12 (C-X-C motif chemokine ligand 12)
- VDR (vitamin D receptor)
- MIR137 (microRNA 137)
- AHSG (alpha 2-HS glycoprotein)
- BIRC5 (baculoviral IAP repeat containing 5)
- CA9 (carbonic anhydrase 9)
- CASP3 (caspase 3)
- CD44 (CD44 molecule (IN blood group))
- CDH1 (cadherin 1)
- CDX2 (caudal type homeobox 2)
- CEACAM5 (CEA cell adhesion molecule 5)
- CRP (C-reactive protein)
- CYP2E1 (cytochrome P450 family 2 subfamily E member 1)
- ESR2 (estrogen receptor 2)
- ETV4 (ETS variant transcription factor 4)
- F3 (coagulation factor III, tissue factor)
- FLT1 (fms related receptor tyrosine kinase 1)
- MTOR (mechanistic target of rapamycin kinase)
- GSTM1 (glutathione S-transferase mu 1)
- GSTT1 (glutathione S-transferase theta 1)
- HMGCS2 (3-hydroxy-3-methylglutaryl-CoA synthase 2)
- IGH (immunoglobulin heavy locus)
- CXCL8 (C-X-C motif chemokine ligand 8)
- LEP (leptin)
- MGMT (O-6-methylguanine-DNA methyltransferase)
- CIITA (class II major histocompatibility complex transactivator)
- MKI67 (marker of proliferation Ki-67)
- MMP7 (matrix metallopeptidase 7)
- MSI1 (musashi RNA binding protein 1)
- MTRR (5-methyltetrahydrofolate-homocysteine methyltransferase reductase)
- PDGFRB (platelet derived growth factor receptor beta)
- PPARD (peroxisome proliferator activated receptor delta)
- PPARG (peroxisome proliferator activated receptor gamma)
- PRKAA1 (protein kinase AMP-activated catalytic subunit alpha 1)
- MAP2K7 (mitogen-activated protein kinase kinase 7)
- PTGS2 (prostaglandin-endoperoxide synthase 2)
- TCF7L2 (transcription factor 7 like 2)
- TFF1 (trefoil factor 1)
- TNF (tumor necrosis factor)
- TSC1 (TSC complex subunit 1)
- TSC2 (TSC complex subunit 2)
- VEGFA (vascular endothelial growth factor A)
- WNT11 (Wnt family member 11)
- XRCC1 (X-ray repair cross complementing 1)
- XRCC2 (X-ray repair cross complementing 2)
- CCN4 (cellular communication network factor 4)
- PER3 (period circadian regulator 3)
- ADIPOQ (adiponectin, C1Q and collagen domain containing)
- PDZK1IP1 (PDZK1 interacting protein 1)
- DLC1 (DLC1 Rho GTPase activating protein)
- PRKAG2 (protein kinase AMP-activated non-catalytic subunit gamma 2)
- CASZ1 (castor zinc finger 1)
- STARD13 (StAR related lipid transfer domain containing 13)
- DYNLL2 (dynein light chain LC8-type 2)
- IL23R (interleukin 23 receptor)
